Gene set: hippocampus
Species: Homo sapiens
Database: Harmonizome dataset GeneRIF Biological Term Annotations
Description: A curved elongated ridge that extends over the floor of the descending horn of each lateral ventricle of the brain and consists of gray matter covered on the ventricular surface with white matter; The hippocampus is a part of the temporal lobe, which has a well established role in learning, memory and emotion. (BRENDA Tissue and Enzyme Source Ontology, BTO_0000601)
Set type: biological term
Association: gene-biological term associations from literature-supported statements describing functions of genes
Measurement: association by literature curation

Genes (208):
MIR137, FLNA, C9orf72, SNCA, CHMP2B, IGF1, RAB5A, ALOX5, COMT, GAD2, DRD2, GDF3, MYC, SIRT3, B2M, DPYSL3, BLVRA, VGF, GDNF, GRM2, GRIN2B, ENO2, APOE, SLC6A3, BCL11A,
KCNIP3, MTNR1A, BDNF, PTGS2, NGFR, GJB1, PLA2G1B, HRH4, EFNB3, MIR218-1, MAPK14, PLSCR1, ACOT7, CYP19A1, DISC1, LAMB1, PEBP1, KALRN, APP, ALDH1A2, DLG4, SEZ6L2, CACNA1C, BMP6, EPO,
SIRT1, TMED10, MAPT, SLC6A4, MIR126, PLP2, COX10, IL1B, CNTF, MTOR, CLU, OPRM1, NEUROD2, LRRK1, SORL1, AHSG, NTF3, HIF1A, SRR, ESR1, NTRK2, LOC643387, SCN1A, RTN4R, NES,
RPS6KA2, TP53, SOCS1, TRPV1, CHRNB4, PHACTR3, CNDP1, DRD5, CXCL8, GRN, IL18, ABL1, IL6, ZNF804A, CNR2, LRRK2, CASP3, CTNNBIP1, CACNG4, ANP32A, GRIA1, SIRT5, PLGRKT, NR3C1, WWC1,
BCL2, ERBB4, TP73, NPC1, MAPK7, ADNP, HLA-C, NRG1, ABCB1, FGF2, SRC, S100A13, TGFB1I1, GSK3A, IGF1R, GRIK1, CHRNA7, MIR204, CASP1, SLC2A13, CCN2, RPS6, HTR2A, ADNP2, TARDBP,
CHAT, HTRA2, CALB2, HMOX1, SQSTM1, SLC4A10, DRD3, GABRG1, SCN3B, NR3C2, RAB7A, QKI, PAK3, NGF, BRAF, CACNG3, TP63, HTR6, GABRG3, S100A5, GRM3, NLGN1, CACNG2, GRIN2A, BACE1,
RPS6KA3, GAD1, CRP, HSPB1, TPH2, DAPK1, DRD4, UBQLN1, SLC1A2, CREB1, TUBB4B, SNAP25, SNAP91, CNTNAP2, BECN1, VDAC1, GJA1, HMBOX1, AGER, ADAM10, CHRM1, EPHB1, UTP11, VEGFA, LIF,
CSK, AOC3, FOS, EIF2AK2, ALDOC, ELAVL4, KCNQ2, FAAH, S100A4, BMP4, FUS, PSEN1, EPHX1, RBM4, SLC17A7, TNR, CNR1, L1CAM, SLC1A3, MME, TBP, KLK1, DTNBP1, PANX1, DRD1,
GRIA3, PDYN, GSK3B, SCN2A, GABRG2, PTGS1, KCNJ10, GRIA2
